microRNA set: establishment of spindle orientation (GO:0051294)
Species: Mus musculus
Database: miEAA, GO Annotations indirect mature

microRNAs (14):
- mmu-miR-329-3p
- mmu-miR-205-5p
- mmu-miR-9-5p
- mmu-miR-466q
- mmu-miR-362-3p
- mmu-miR-541-5p
- mmu-miR-677-5p
- mmu-miR-377-3p
- mmu-miR-495-3p
- mmu-miR-1927
- mmu-miR-1192
- mmu-miR-5110
- mmu-miR-328-3p
- mmu-miR-17-5p
